Defective GALNT12 causes CRCS1
Homo sapiens, Harmonizome dataset Reactome Pathways 2024

Link: https://reactome.org/PathwayBrowser/#/R-HSA-5083636
Set type: pathway
Association: protein-pathway associations from curated pathways
Measurement: association by literature curation

Genes (19):
- MUC7 (mucin 7, secreted)
- MUC5AC (mucin 5AC, oligomeric mucus/gel-forming)
- MUC21 (mucin 21, cell surface associated)
- MUC1 (mucin 1, cell surface associated)
- GALNT12 (polypeptide N-acetylgalactosaminyltransferase 12)
- MUC15 (mucin 15, cell surface associated)
- MUC5B (mucin 5B, oligomeric mucus/gel-forming)
- MUC3A (mucin 3A, cell surface associated)
- MUC13 (mucin 13, cell surface associated)
- MUC17 (mucin 17, cell surface associated)
- MUC16 (mucin 16, cell surface associated)
- MUC3B (mucin 3B, cell surface associated)
- MUC20 (mucin 20, cell surface associated)
- MUC4 (mucin 4, cell surface associated)
- MUC19 (mucin 19, oligomeric (gene/pseudogene))
- MUC2 (mucin 2, oligomeric mucus/gel-forming)
- MUC12 (mucin 12, cell surface associated)
- MUCL1 (mucin like 1)
- MUC6 (mucin 6, oligomeric mucus/gel-forming (gene/pseudogene))
